Set: MP_INCREASED_MAMMARY_GLAND_APOPTOSIS
Species: Mus musculus
Database: MSigDB 2026.2.Mm, Mammalian Phenotype Ontology
Description: increase in the number of any cells of a mammary gland undergoing programmed cell death
Exact source: MP:0014126

Members (9):
Agap2, Slc30a2, Brca1, Foxa1, Erbb3, Bhlha15, Mrtfa, Bsx, Ccne1
